# VEGF Receptor 2 Kinase Inhibitor I

Organism: Homo sapiens
Source: DSigDB
Evidence: kinase inhibitor profiling, RBC panel

Targets (1):
- FLT3 (fms related receptor tyrosine kinase 3): 13.31% of control activity at 0.5uM
